Organism: Homo sapiens
Source: GenCC gene-disease validity submissions

Genes (1):
- IGHM (immunoglobulin heavy constant mu): definitive (autosomal recessive, ClinGen) PMID:8890099 PMID:11560957; strong (autosomal recessive, Labcorp Genetics (formerly Invitae)) PMID:601495 PMID:8890099; strong (autosomal recessive, PanelApp Australia) PMID:8890099 PMID:12370281

Disease: autosomal recessive agammaglobulinemia 1
Identifier: MONDO:0020729
